Organism: Homo sapiens
Source: Harmonizome dataset GDSC Cell Line Gene Expression Profiles
Set type: cell line
Association: gene-cell line associations by differential expression of gene across cell lines
Measurement: gene expression by microarray

High expression (89):
FPR1, TIMP4, FKBP1A, FGF7, BSG, NINJ1, TLR4, ACO1, SAA1, FABP4, WNT5A, DTWD1, KYNU, ABCA1, TREM1, CCNH, CXCL1, CXCL3, SIL1, NUDT6, TXN, ATG7, VCP, RCN1, KCNJ15,
IL6ST, EXT2, SEC14L2, HSD11B1, YIPF5, VDAC1, C1QTNF1, DDX10, FXYD5, FUCA1, FAP, AKR1B1, ITGA2, KIAA1614, TGFBR2, ADAMTS2, TMED9, TPM2, LMAN2, HEG1, CXCL8, CMKLR1, FTH1, HSPA5, IL7R,
ITGA5, PAPPA, ITGB1, CSF1, IL11, PDIA3, TGFB2, PTGES, LALBA, INHBA, ETFB, TMED7, CXCL11, GALNT10, POSTN, ADAM12, NUDT2, NRP1, RAB27B, SCG5, C1GALT1C1, EPYC, P4HA2, UGGT2, VNN3P,
KLF9, PTGS2, NSA2, CA9, PDIA5, SLC12A8, AOX1, ELL2, CTSO, MCFD2, DSTN, CCL20, LTBP2, TFRC

Low expression (177):
KLHL28 SIRT7 CCDC33 CADM4 H4C2 CTCF PCDHA5 HCRTR2 FUT9 IVD RBM48 ACSBG1 ZNF324B SNX11 TAF5 MGAT4A CRP MYBPC1 POGK MAGEB4 DVL2 PON1 CCDC121 IRF5 FLJ11710
RABIF PPP1R9A SLC16A4 ART4 CRY2 CLK2 ZBTB10 RIMS1 TPH1 GYPB DCT ADAM22 MAK RANBP10 RGCC SLC25A4 ZCCHC8 CNNM3 CHRM5 RNF122 ESR2 NOVA2 HOXA7 ZNF76 CAPN3
CIAO1 U2AF2 CCNK SNRNP200 EZH2 FCGBP CCDC93 BAG5 GGA3 VPS72 KCNJ2 FCER2 WIF1 CCN6 SP3 MYOM1 KCNF1 CASP5 KCNK13 CDX1 UPF3B VDAC3 PARD6A RND2 COL26A1
ZNF267 PPP3R1 PART1 UBR2 PTCD3 PIP5K1B C7 BAALC ENPP4 BRINP3 GNAT2 TIAM1 SLC29A2 SETD6 IKZF4 DDAH2 ING1 SAGE1 IGF1 UPK1B SLTM LOC644450 PHGDH MTMR10 SUZ12
SYT13 YY1AP1 KRAS NRF1 PRMT2 EP300 YPEL1 SMARCD1 SLC5A3 JUND CHST10 ZNF613 SPAG16 TBX19 ALG13 VGF NBR2 CHML FNTA CFP LST1 RFPL1 PAF1 DCAF7 GTPBP3
NUP58 SF3B4 C1QA PCDH9 USP1 ZRSR2P1 LINC00312 TRAC CDH22 ATF2 NUP85 GPATCH1 ITSN2 OGT NHLH1 GUCY1B1 INTS9 MYO1D PRUNE1 H3C11 RXFP3 SCN4A TPPP AP3M2 DNAI2
MS4A5 ITFG2 CHORDC1 TMEM184C DLG2 TRPV5 SCN7A YY1 TARDBP MSH4 ZNF124 NSD3 LOC284244 PMF1 KAT6A POU4F3 CDK13 MED1 TRO IL3RA H2AC11 SRRT KCNIP1 RPRD2 GALR2
SAFB2 CYLC2

Gene list: BB49-HNC
